Organism: Mus musculus
Source: MSigDB 2026.2.Mm, GO biological process

Members (207):
Abcb11, Abcc9, Abcd1, Abcd2, Abcd3, Abcd4, Abcg2, Acaa1a, Acaa1b, Acaa2, Acacb, Acad10, Acad11, Acad12, Acadl, Acadm, Acads, Acadvl, Acat1, Acox1, Acox2, Acox3, Acoxl, Acsbg2, Acsl5,
Adh4, Adh5, Adh7, Adipoq, Adipor1, Adipor2, Agk, Akt1, Akt2, Aldh1l2, Alox12, Alox12b, Alox12e, Alox15, Alox5, Alox8, Aloxe3, Apod, Appl2, Auh, Bdh2, Blvra, Bpnt1, Bpnt2, C1qtnf2,
C1qtnf9, Cd36, Chrm5, Cnr1, Cp, Cpt1a, Cpt1b, Cpt2, Crat, Crot, Cygb, Cyp1a1, Cyp2c40, Cyp2c54, Cyp2c65, Cyp2c66, Cyp2c67, Cyp2c68, Cyp2c69, Cyp2e1, Cyp3a11, Cyp3a16, Cyp3a41a, Cyp3a44, Cyp4b1,
Cyp4f15, Cyp4f18, Cyp4v3, Decr1, Dgat1, Dgat2, Dgka, Dgkb, Dgkd, Dgke, Dgkg, Dgkh, Dgki, Dgkq, Dgkz, Ech1, Echdc1, Echdc2, Echs1, Eci1, Eci2, Eci3, Ehhadh, Ephx2, Etfa,
Etfb, Etfbkmt, Etfdh, Fa2h, Fabp1, Fabp3, Fig4, Fmo1, Fmo2, Fmo4, Gcdh, Gdf15, Hacl1, Hadh, Hadha, Hadhb, Hao1, Hao2, Hsd17b10, Hsd17b4, Ilvbl, Impa1, Impa2, Inpp1, Inpp4b,
Inpp5a, Inpp5b, Inpp5d, Inpp5e, Inpp5f, Inpp5j, Inpp5k, Inppl1, Irs1, Irs2, Ivd, Klhl25, Lep, Lonp2, Lpcat3, Mapk14, Mboat1, Mboat2, Mboat4, Mboat7, Mfsd2a, Mir199a-2, Mir214, Mlycd, Mtln,
Mtm1, Mtmr1, Mtmr2, Mtmr3, Mtmr4, Mtmr6, Mtmr7, Mtmr9, Mtor, Nucb2, Obp2a, Ocrl, Pdk4, Pex13, Pex2, Pex5, Pex7, Phyh, Pip4p1, Pip4p2, Pla2g7, Plin3, Plin5, Plpp1, Plpp2,
Plpp3, Plpp4, Plpp5, Plpp6, Plppr1, Plppr2, Plppr3, Plppr4, Plppr5, Por, Porcn, Ppara, Ppard, Pparg, Ppargc1a, Prkaa1, Pten, Rnf213, Sacm1l, Samd1, Scp2, Sesn2, Sgpp1, Sgpp2, Sirt4,
Slc25a17, Slc27a2, Sox9, Synj1, Synj2, Twist1, Tysnd1

Gene list: GOBP_LIPID_MODIFICATION
lipid modification
Exact source: GO:0030258
